Organism: Homo sapiens
Source: ChEA3 tissue library, endocrine glands
Content: genes co-expressed with the factor in samples of this tissue

Co-expressed genes (300):
GSTM3, PDZK1, ANKFN1, STARD5, BDKRB2, TAF12, USP49, H2BC1, TMEM238L, ADIRF, ATG9B, ZNF761, ZIC1, ARIH2, ZNF550, ZNF322, ADAM20P1, PLA2G15, ANKRD18CP, ACSM5, ZMYND10, RRN3, AC131097.4, PABPC4, TRABD2B,
SPDYE6, RP11-15H20.8, PLIN4, AC002429.5, NXPH4, ATOSA, FOXC1, RCL1, FKBP4, IGHE, MANEAL, TPTE, PPARG, TMEM265, BEND3P1, C16orf46, SORD, SLC44A4, ACBD3, PGA4, MAFA, INHCAP, RP11-451G4.2, SH3GL2, PRIM2,
PKD2L2, CSPG4, MT1DP, NBPF25P, PDPR, OVOL1, ULK4P3, GJA9, RIMS4, TMEM139, DCP1A, MRLN, MBLAC1, GLP1R, ASB15, ISL1, SRMS, PRRT4, PEX11A, THSD1, ZBTB35, RP11-274B21.2, SSPN, RP11-146B14.1, RAB43,
AC090958.5, ACOT6, MOGAT2, ATE1OSP, SEPTIN14P19, ERVK3-1, ADAM21, HSPA14, HAUS2, ADIPOQ, MAL2, RP11-106M3.2, RELT, RP1-172H20.4, NFATC3, RP11-81A22.5, MGAM, PPP3CC, DSG1, SORD2P, ROPN1B, SYT7, CASP8AP2, ULK4P2, NBPF20,
DUX4L50, MSX1, CD99P1, CRABP1, TPTE2P1, AC073464.7, C3orf38, GPR153, LRRC31, RP11-342M1.7, CTD-2666L21.1, EPHA5, ASS1, HMGCS2, YTHDF3, GUCY2C, ADGRG3, CFD, YY1, CFAP99, TDH, ZNF345, RP11-404P21.9, ARIH1, ZNF442,
PCBP2P1, AC130709.1, ZBTB32, RP11-81M19.3, HAPSTR1, ZNF436, RP11-309L24.4, ZNF267, RP11-656G20.1, FGF14, RP11-777B9.5, PRPF18, GTF2H2C, SDCBP2, BMS1P7, LDC1P, KCNK7, AC078899.4, EAF1, LIN52, DNM1P51, MTUS2, PDPK2P, RP11-458D21.5, DDIT4L,
FSIP1, RP11-403P17.5, RP11-213G2.1, EIF2B2, ST7, CSNK1G1, FILIP1, ZBED3, UBE2Q2P2, ACSM5P1, LRTM3, AC005779.2, RSU1P3, CDR1, ACKR3, TAOK1, RNF2P1, TRIM29, MT1X, PPP1R2, KCNJ10, NUPR2, TRGV3, STRCP1, ZNF22,
INCA1, STAC3, SPOPL, RP11-295P9.13, C1QTNF9B, HSD17B6, WIPF2, CYP4F12, ZC3H10, RP11-407P15.1, RAB1B, PAGE5, CATSPERZ, HR, MAP7D2, TPST2, CLDN8, OR7E121P, DEFB131A, PARGP1, F5, AC097374.2, HIC2, CEP164P1, OTOS,
ACY3, LA16C-306E5.2, MOB1A, PTEN, RP11-145E5.5, RP11-613H2.1, PMM2, RP11-141C7.2, UGT2B11, VPS11, RAB28P5, STRIP2, ZNF799, SMURF2P1, MRPS6P2, RP11-15B24.5, XXBAC-BPG32J3.20, GJB6, IRX5, BMS1P3, RP11-903H12.5, RNASE4, CSPG4P11, OR2A9P, MCHR2,
TUBA3C, OR6E1P, ZNF57, OR7E38P, ULK4P1, RP11-104H15.12, RNF168, HPDL, ACSM4, TEX12, ENPP7P1, GINM1, OR10R3P, TMEM38A, NOB1, TRGV2, CH17-472G23.1, SCN9A, YPEL1, RP11-794P6.2, GS1-259H13.13, CBR3, RP11-574K11.31, WFDC5, RPSAP41,
OBI1, CSPG4P10, GPR79P, FZD7, ADAM5, C21orf91, MIPEPP3, ALX3, UHRF2, RP11-113D6.10, RP11-262H14.11, SAA2-SAA4, ACTC1, DCTN5, MMP25, MGAM2, GARIN4, KLHL26, RHEBL1, TTC36, TP53TG3, FBXO33, PPP1R2B, KIZ, HSFY2,
PDPK1, TLCD4, RP11-15B24.3, BP-2171C21.2, IL9RP3, TRABD2A, MMP12, ADAM7, RP11-382B18.5, NBPF5P, CXorf51B, DONSON, ANKRD62P1, RP11-340E6.1, RP11-402G3.3, TSLP, RP11-248C1.3, TEX21P, CCDC180, KRT89P, RP5-937E21.8, UGT2B17, RP1-172N19.1, RP11-392E22.5, RP11-369J21.13

Transcription factor: MYCL (MYCL proto-oncogene, bHLH transcription factor)
